bap (bagpipe)
Drosophila melanogaster, TFLink, small-scale evidence

Targets (1):
- betaTub60D (beta-Tubulin at 60D): DNase I footprinting,inferred by curator [ORegAnno,REDfly]; PMID 12175492, 20965965, 26578589
